microRNA set: negative regulation of axonogenesis (GO:0050771)
Species: Rattus norvegicus
Database: miEAA, GO Annotations indirect mature

microRNAs (10):
rno-miR-132-3p, rno-miR-144-3p, rno-miR-145-5p, rno-miR-21-3p, rno-miR-21-5p, rno-miR-212-3p, rno-miR-216a-5p, rno-miR-26a-5p, rno-miR-26b-5p, rno-miR-351-5p
